Phenotype: normal septum morphology
Species: Schizosaccharomyces pombe
Database: PomBase single-locus phenotype annotations
Description: A physical cellular phenotype observed in the vegetative growth phase of the life cycle in which the size, shape, and structure of the septum is normal (i.e. indistinguishable from wild type).
Identifier: FYPO:0006213
Synonyms: normal septum morphology during vegetative growth
Parent terms: is a normal subcellular component during vegetative growth
Child terms with annotated genes: inviable after spore germination, without cell division, normal septum morphology (1); inviable after spore germination, multiple cell divisions, normal septum morphology (4)

Genes whose perturbation gives this phenotype (10):
- kin1 (MARK/PAR-1 kinase Kin1): kin1delta (deletion, microscopy) PMID:19597328
- med8 (RNA polymerase II mediator complex subunit Med8): sep15-598 (unknown, Not assayed or wild type, microscopy) PMID:10392445
- acp1 (F-actin-capping protein alpha subunit): acp1delta (deletion, microscopy) PMID:15743909
- cdc8 (tropomyosin): cdc8-27 (amino_acid_mutation, Not assayed or wild type, microscopy) PMID:15743909
- acp2 (F-actin-capping protein beta subunit acp2): acp2delta (deletion, microscopy) PMID:15743909
- rng2 (IQ motif containing GTPase activating protein): rng2-CHDdelta (partial_amino_acid_deletion, Not assayed or wild type, microscopy) PMID:38041816
- spt8 (SAGA complex subunit Spt8): sep9-307 (partial_nucleotide_deletion, Not assayed or wild type, microscopy) PMID:10392445
- act1 (actin): act1-48 (amino_acid_mutation, Not assayed or wild type, microscopy) PMID:10371213
- med31 (mediator complex subunit Med31): sep10-412 (unknown, Not assayed or wild type, microscopy) PMID:10392445
- med18 (mediator complex subunit Med18): sep11-556 (unknown, Not assayed or wild type, microscopy) PMID:10392445

Further genes annotated to more specific terms (5):
nup120 imp1 pno1 nup107 nup85
